OR5T1 (Homo sapiens): relations recorded in curated interaction databases

OR5T1 interacts with BAG3 (BioGRID) [PMID 23824909].